glycolate catabolic process
Pseudomonas aeruginosa PAO1, Gene Ontology annotations

The chemical reactions and pathways resulting in the breakdown of glycolate, the anion of hydroxyethanoic acid (glycolic acid).

Identifier: GO:0046296
Synonyms: glycolate breakdown; glycolate catabolism; glycolate degradation
Parent terms: is a glycolate metabolic process; is a primary alcohol catabolic process; is a monocarboxylic acid catabolic process
Aspect: biological process
Evidence codes: IBA biological aspect of ancestor

Genes annotated directly (2):
- glcD (glycolate oxidase subunit GlcD): involved in, IBA
- glcF (glycolate oxidase iron-sulfur subunit): involved in, IBA
